Disease: autosomal dominant nonsyndromic deafness 88
Species: Drosophila melanogaster
Database: Alliance of Genome Resources disease annotations
Description: An autosomal dominant nonsyndromic deafness characterized by postlingual progressive severe sensorineural hearing loss with tinnitus that has material basis in heterozygous mutation in the EPHA10 gene on chromosome 1p34.
Identifier: DOID:0070611
Synonyms: deafness, autosomal dominant 88; DFNA88; hearing loss, autosomal dominant 88
Parent terms: is a autosomal dominant nonsyndromic deafness
Evidence codes: IEA electronic annotation

Associated genes (1):
- Eph (Eph receptor tyrosine kinase): implicated via orthology, IEA based on EPHA10 (Hsa)
